GO term: GABA biosynthetic process
Species: Canis lupus familiaris
Database: Gene Ontology annotations
Description: The chemical reactions and pathways resulting in the formation of gamma-aminobutyric acid (GABA, 4-aminobutyrate), an amino acid which acts as a neurotransmitter in some organisms.
Identifier: GO:0009449
Synonyms: 4-aminobutanoate biosynthesis; 4-aminobutanoate biosynthetic process; 4-aminobutyrate biosynthesis; 4-aminobutyrate biosynthetic process; GABA biosynthesis; gamma-aminobutyric acid anabolism
Parent terms: is a amino acid biosynthetic process; is a non-proteinogenic amino acid biosynthetic process
Aspect: biological process
Evidence codes: IBA biological aspect of ancestor; IEA electronic annotation

Genes annotated directly (3):
- GAD1 (glutamate decarboxylase 1): involved in, IEA
- GAD2 (glutamate decarboxylase 2): involved in, IBA; IEA
- LOC483960 (glutamate decarboxylase 1-like): involved in, IBA; IEA
